Organism: Homo sapiens
Source: miEAA, GO Annotations indirect mature

microRNAs (85):
hsa-miR-6849-3p, hsa-miR-146b-5p, hsa-miR-3200-5p, hsa-miR-532-3p, hsa-miR-4301, hsa-miR-373-5p, hsa-miR-4637, hsa-miR-616-5p, hsa-miR-877-3p, hsa-miR-4722-5p, hsa-miR-181a-2-3p, hsa-miR-26b-5p, hsa-miR-345-5p, hsa-miR-4478, hsa-miR-642a-5p, hsa-miR-93-5p, hsa-miR-193a-5p, hsa-miR-612, hsa-miR-372-5p, hsa-miR-1285-3p, hsa-miR-6720-5p, hsa-miR-3156-3p, hsa-miR-4445-3p, hsa-miR-7152-5p, hsa-miR-500b-3p,
hsa-miR-7159-3p, hsa-miR-4755-3p, hsa-miR-192-5p, hsa-miR-199a-5p, hsa-miR-485-5p, hsa-miR-6860, hsa-miR-6827-3p, hsa-miR-6512-3p, hsa-miR-6808-5p, hsa-miR-508-5p, hsa-miR-302d-5p, hsa-miR-1180-5p, hsa-miR-6884-5p, hsa-miR-100-3p, hsa-miR-4793-3p, hsa-miR-548al, hsa-miR-21-5p, hsa-miR-2276-5p, hsa-miR-340-3p, hsa-miR-1252-5p, hsa-miR-5189-5p, hsa-miR-106b-5p, hsa-miR-6892-3p, hsa-miR-4252, hsa-miR-661,
hsa-miR-940, hsa-miR-199b-5p, hsa-miR-3929, hsa-miR-939-3p, hsa-miR-371b-5p, hsa-miR-4649-3p, hsa-miR-5003-5p, hsa-miR-766-3p, hsa-miR-8068, hsa-miR-5006-5p, hsa-miR-3685, hsa-miR-302b-5p, hsa-miR-1827, hsa-miR-371a-5p, hsa-miR-6893-5p, hsa-miR-3613-3p, hsa-miR-3187-5p, hsa-miR-196a-3p, hsa-miR-17-5p, hsa-miR-1292-3p, hsa-miR-891b, hsa-miR-15a-5p, hsa-miR-155-3p, hsa-miR-498-5p, hsa-miR-7160-5p,
hsa-miR-1266-3p, hsa-miR-7114-3p, hsa-miR-215-5p, hsa-miR-7703, hsa-miR-212-3p, hsa-miR-665, hsa-miR-16-5p, hsa-miR-1236-3p, hsa-miR-8485, hsa-miR-6777-3p

microRNA set: metanephric S-shaped body morphogenesis (GO:0072284)
